myofibroblast contraction
Mus musculus, Gene Ontology annotations

The actin filament-based process in which cytoplasmic actin filaments slide past one another resulting in contraction of a myofibroblast.

Identifier: GO:1990764
Synonyms: MF contraction; MFB contraction
Parent terms: is a actin-mediated cell contraction
Aspect: biological process
Evidence codes: IEA electronic annotation; IMP mutant phenotype; ISO sequence orthology

Genes annotated directly (2):
- Qki (quaking, KH domain containing RNA binding): involved in, IMP PMID:33397958; IMP PMID:36627242
- Epdr1 (ependymin related 1): involved in, IEA; ISO
